NSC401077
Homo sapiens, DSigDB

Evidence: PubChem bioassay activity

Targets (1):
- DUSP3 (dual specificity phosphatase 3)
